microRNA set: GLT8D3
Species: Homo sapiens
Database: miEAA, NPInter mature

microRNAs (1):
- hsa-miR-92a-1-5p
